Set: TFR2
Species: Homo sapiens
Database: Harmonizome dataset Pathway Commons Protein-Protein Interactions
Description: transferrin receptor 2. This gene encodes a single-pass type II membrane protein, which is a member of the transferrin receptor-like family. This protein mediates cellular uptake of transferrin-bound iron, and may be involved in iron metabolism, hepatocyte function and erythrocyte differentiation. Mutations in this gene have been associated with hereditary hemochromatosis type III. Alternatively spliced transcript variants encoding different isoforms have been described for this gene. [provided by RefSeq, May 2011] (NCBI Entrez Gene Database, 7036)
Link: http://www.ncbi.nlm.nih.gov/gene/7036
Set type: interacting protein
Association: protein-protein associations from low-throughput or high-throughput protein-protein interaction data
Measurement: association by data aggregation

Genes (6):
ATP4A, FBXO6, HFE, SOCS3, TF, UBC
